Organism: Homo sapiens
Source: DSigDB
Evidence: text mining of abstracts

Genes named with it (20):
- NR3C2 (nuclear receptor subfamily 3 group C member 2): PMID 20308798, 23386667, 23740451, 22128223, 22908915, 23707930
- PNPLA3 (patatin like domain 3, 1-acylglycerol-3-phosphate O-acyltransferase): PMID 22366095, 19770680, 22498927, 21095280, 20484481
- MAPK3 (mitogen-activated protein kinase 3): PMID 20412330, 20090557, 21747041, 22173225, 20609311, 21788604
- CXXC1 (CXXC finger protein 1): PMID 21814207, 21734100, 24133446, 23334241, 20881255, 22547442
- SERPINB2 (serpin family B member 2): PMID 20466668, 21393354, 21421657, 22540049, 21788604, 23838006
- NR3C1 (nuclear receptor subfamily 3 group C member 1): PMID 24713303, 21358118, 21300056, 22326264, 21788604, 21697422
- INS (insulin): PMID 22498927, 22173225, 23524523, 20484481, 20852754
- AGT (angiotensinogen): PMID 20412330, 20567239, 20175999, 22493070, 23509081, 23856493
- DIANPH: PMID 20090557, 22017794, 20689340, 22540049, 21951301, 19940106
- ALB (albumin): PMID 22751654, 22974443, 20379190, 23864056, 22073219, 20672822
- AKR1B1 (aldo-keto reductase family 1 member B): PMID 22411952, 23242577, 23242577, 20609311, 24773946
- ACE (angiotensin I converting enzyme): PMID 21207206, 20104935, 23340033, 22942339, 23881669, 23597295
- ROCK1 (Rho associated coiled-coil containing protein kinase 1): PMID 23456826, 22205191, 22184057, 21451213, 19969025
- NPHS1 (NPHS1 adhesion molecule, nephrin): PMID 20470301, 21514419, 20082625, 20729265, 19940106
- AURKB (aurora kinase B): PMID 22237482, 20567239, 20431528, 24120080, 24077250
- ACKR5 (atypical chemokine receptor 5): PMID 22641568, 22641568, 23731681, 23232789, 24074711, 20577123
- CCN2 (cellular communication network factor 2): PMID 23297371, 20410198, 22540049, 24463935, 21451213, 20428791
- IL6 (interleukin 6): PMID 23731681, 24133446, 23232789, 21904636, 20484481
- DECR1 (2,4-dienoyl-CoA reductase 1): PMID 23786536, 21734100, 23334241, 21270097, 21421657, 22911865
- CPB1 (carboxypeptidase B1): PMID 23314743, 21986283, 23364338, 20567239, 22493070, 22493070

Compound: Eplerenone
